Gene set: pancreas
Species: Danio rerio
Database: FishEnrichr library Anatomy GeneRIF Predicted zscore
Set type: genes predicted for the term from their co-expression with genes already linked to it

Genes (39):
- mst1 (macrophage stimulating 1)
- heg1 (heart development protein with EGF like domains 1)
- aldh8a1 (aldehyde dehydrogenase 8 family, member A1)
- lrp5 (low density lipoprotein receptor-related protein 5)
- angptl6 (angiopoietin like 6)
- pdx1 (pancreatic and duodenal homeobox 1)
- slc26a2 (solute carrier family 26 member 2)
- anxa4 (annexin A4)
- met (MET proto-oncogene, receptor tyrosine kinase)
- igf1 (insulin like growth factor 1)
- st3gal7 (ST3 beta-galactoside alpha-2,3-sialyltransferase 7)
- foxa2 (forkhead box A2)
- esr2a (estrogen receptor 2a)
- hnf1ba (HNF1 homeobox Ba)
- bhmt (betaine--homocysteine S-methyltransferase)
- cd36 (CD36 molecule (CD36 blood group))
- scgn (secretagogin, EF-hand calcium binding protein)
- enc3 (ectodermal-neural cortex 3)
- myo5b (myosin VB)
- thpo (thrombopoietin)
- pllp (plasmolipin)
- osbpl2b (oxysterol binding protein-like 2b)
- slc2a2 (solute carrier family 2 member 2)
- rbp4 (retinol binding protein 4, plasma)
- cdo1 (cysteine dioxygenase, type I)
- soat2 (sterol O-acyltransferase 2)
- myo1b (myosin IB)
- a2m2e (alpha-2-macroglobulin 2, member e)
- ttpa (tocopherol (alpha) transfer protein)
- hnf4a (hepatocyte nuclear factor 4, alpha)
- aqp8a.1 (aquaporin 8a, tandem duplicate 1)
- vipr2 (vasoactive intestinal peptide receptor 2)
- plxnb2a.1 (plexin b2a, tandem duplicate 1)
- spns2 (SPNS lysolipid transporter 2, sphingosine-1-phosphate)
- iqgap2 (IQ motif containing GTPase activating protein 2)
- shbg (sex hormone-binding globulin)
- ihha (Indian hedgehog signaling molecule a)
- gpx4a (glutathione peroxidase 4a)
- fgf19 (fibroblast growth factor 19)
